Metaphyseal anadysplasia
Homo sapiens, Enrichr library Rare Diseases AutoRIF ARCHS4 Predictions

Set type: genes associated with a disease
Resource: https://amp.pharm.mssm.edu/geneshot/

Genes (200):
ABCC1, ABL1, ACP2, ACP5, ADAM9, ADAP2, AEBP1, AFF4, AMPD3, ANKH, ANXA5, APP, ARHGAP31, ARHGAP35, ARHGEF10L, ARHGEF11, ASPN, ATP13A3, ATRN, B4GALT5, C1QA, C1QC, CALR, CANX, CCL2,
CCL7, CD14, CD163, CD276, CD68, CDC42BPB, CEBPB, CHI3L1, CHMP4B, CLEC5A, CMKLR1, COL10A1, COL1A1, COL1A2, COL23A1, COL3A1, COL4A2, COL5A1, COL5A2, CPD, CSF1R, CTHRC1, CTNNB1, CTNND1, CTSB,
CTSD, CTSK, CTSL, CTSZ, CXCL3, CYFIP1, CYP1B1, DENND5A, DOT1L, DYNC1H1, EIF4G3, EMILIN2, ENG, EPB41L3, EVC, FAM20C, FKBP9, FNDC3B, FNIP2, FPR3, FTH1, FTL, FUCA1, GANAB, GBA1,
GLIS3, GM2A, GNA12, GNS, GOLGA3, GPR107, GPR84, GRN, HDLBP, HEXB, HK2, HTRA1, HUWE1, ICAM1, IER3, IGF2R, IGFBP2, ITGAV, ITGB5, ITPRIPL2, KIAA1217, KIFC3, KIRREL1, LAMB1, LAMB2,
LAMC1, LAMP1, LGMN, LHFPL2, LILRB4, LRP1, LUM, MACF1, MAFB, MAFG, MAN2B1, MAPKAPK2, MARCO, MEGF8, METRNL, MMP11, MMP14, MMP19, MPZL1, MRC2, MSC, MT1H, MYO9B, NCOR2, NEK6,
NFE2L1, NIBAN2, NOTCH2, NPC1, NPC2, NPL, NR1H3, NRP1, NRP2, NUCB1, OLFML2B, OSMR, PFKFB3, PI4K2A, PICALM, PLAUR, PLD3, PLEKHM2, PLOD1, PLXND1, PMP22, PPARD, PSAP, PTGFRN, PXDC1,
QKI, RAB7B, RAPH1, RGL1, RIN2, RNASE1, RNF19B, SAMD4A, SCARB2, SDC2, SDF4, SEC61A1, SELENON, SFRP4, SH3PXD2B, SIGLEC1, SIRPA, SLAMF8, SLC15A3, SLC16A3, SLC39A7, SNX9, SORT1, SPARC, SPHK1,
SRC, STAB1, STAT2, SUPT6H, SUSD6, TEAD1, TGFBI, TIMP2, TM9SF3, TMEM51, TMEM63B, TNIP1, TNS3, TOM1, TRIO, TRIP12, TTYH3, UBE2H, UBR4, VIM, VSIG4, WDFY3, ZDHHC5, ZFYVE26, ZMIZ1
